non-neuronal cell
Homo sapiens, Harmonizome dataset TISSUES Text-mining Tissue Protein Expression Evidence Scores

Cell pertaining to or composed of nonconducting cells of the nervous system, e.g. neuroglial cells. (BRENDA Tissue and Enzyme Source Ontology, BTO_0004901)

Set type: tissue
Association: protein-tissue associations from automated text-mining of biomedical literature
Measurement: association by text-mining

Genes (463):
REST, NGF, RCOR1, CHAT, BDNF, NTF3, TRPV1, CHRNA4, NLGN1, STMN2, CNTF, C2CD5, TRPA1, MAP2, HTT, TAC1, DBN1, NTF4, SYN1, NGFR, GFAP, CDK5, SLC18A3, TH, VAPA,
NDUFB11, PHF21A, NSF, NPS, STON2, MAPT, SNAP23, DCTN1, KCTD20, SLC44A4, APP, APBB1, VAMP2, TRNAU1AP, PRNP, AP3S2, FIBP, RBFOX3, SPATA21, FGF2, SYP, CASP3, TOR1A, LRRTM2, SIDT1,
MAPRE3, DNAJC6, FN1, KDM1A, DNAJC5, PTBP2, MAP4, GAP43, SNX33, ENO2, JUN, SNAPIN, WWC1, TACR1, ACHE, AMIGO3, SOD2, EHD1, DCP1A, AHNAK, SOD1, STX4, GDNF, SHANK2, SPON1,
RTN4R, ANK1, PSEN1, CLIP1, ASCL1, STX1A, VIP, EPS15, ALS2, LINGO1, CNTN2, MAP1S, HDAC9, P2RX3, AP3S1, SIN3A, SERPINA13P, MED26, CLN3, TRPV2, CRADD, KCNN2, MAP1B, CALM3, CALM2,
FGF1, CALM1, SORCS3, SURF4, STK36, ADCYAP1, FOS, FGF14, AAK1, CTDSP1, PRAF2, CDH2, SST, RICTOR, DBH, IL1B, CREB1, TRPV3, UNC5A, TAC4, DDC, PHYHIP, SRC, CALCA, SMN2,
NCSTN, IMPA2, CDCA3, PTBP1, SNX9, SCN8A, HSPA4, MYO10, DNM2, AKT1, DNAJC28, TRPV4, CDK5R2, TRPM8, P2RY14, CLN6, RORB, DNAJB1, DGKZ, DPYSL2, ARL15, HSPA8, ROBO2, LIFR, TUBA1A,
BTBD10, LEPROT, GAL, TBCB, GLRB, MAP3K13, SORCS2, ZFYVE27, SMN1, VAMP3, SEMA3A, BACE1, HSF1, GPR139, PI4K2A, GLB1, TF, DNM1L, UNC13C, EEF1A1P6, GPHN, SHC3, GRIA1, SORT1, APOE,
CTXN3, SNX17, ATF3, VAMP7, CREBZF, NEUROD2, OMG, EPS15L1, NRTN, NES, STXBP3, UNC13B, USP33, APH1A, SH3GLB1, MGARP, TAGLN3, SNAP91, SP1, AMPH, POU4F1, NNAT, HDAC1, ZFHX4, PAFAH1B1,
SYT17, SYN2, P2RX7, NRXN1, RPSA, NLGN4X, GFRA3, BRINP3, PDE7A, KCNN3, MECOM, TRPC5, HMOX1, GIT1, GRM1, TFAP4, XRN1, UNC13D, SLC1A3, KLF10, PNKP, VEZF1, NPY, PRKN, IFT57,
PAM, EEF1A1, DLX2, RFX3, PHOX2A, ITPKC, APBA1, CRAT, MAP3K12, EPN1, NEFH, MAPK7, INPP1, PTBP3, SYN3, TAC3, DTNBP1, PLXNA1, FUS, NDFIP1, DNAH9, NGEF, SRGAP2, RPL10A, ATXN1,
EDA, KCNA6, STMN3, DBI, PRDM2, DNAH8, SLC8A1, ARPP19, FAAH, GRIN2A, RAC3, RET, GLRA3, RAC1, PI4KB, SLC22A20P, DECR1, PXT1, MYO3A, SORL1, GCFC2, P2RX4, SMARCC2, RAB12, P2RX2,
GRM2, RAB3A, CNTFR, B3GAT1, GJB6, EIF3H, RCAN2, AHSA1, BIN1, KALRN, MAP3K11, AKAP1, INS, DES, CC2D1A, NFASC, SLC1A2, RGS17, STX3, IGF1, BAX, CEND1, KIF2A, ELF2, RAB11B,
MED19, GRIN2B, IDE, TGOLN2, ITPKA, MAPK8IP1, RGS20, KIAA0319, CAND2, APLP2, NEXN, INA, CALB1, MAP7, FEZ1, ASB2, MAGI2, ACTL6A, CNR1, TFRC, POU4F2, PTGES, PICK1, GFRA2, PPT1,
STX5, UBQLN1, SNCG, FBXO2, MAPK12, PTPA, C9orf72, MARCHF7, SULT2B1, DAG1, PARP1, RFX1, CDC14A, GRIA3, MAPK8, CDK16, GLUL, HSPB8, PVR, KCNA1, GRIK2, PLEK, HDAC2, CLN8, BSX,
PRKG1, RTN4, ENSA, SH3RF1, PTDSS2, SCN3A, RELN, GAD2, GRIA2, NTRK1, OPRM1, NEFM, YWHAQ, LSM1, GIT2, NEUROD1, CELA2A, NEUROG2, GGA3, CYP4A22, NTS, NPPA, DDX20, HSP90AA1, MAPK11,
EXOC3, GAK, RABAC1, GRIA4, CCDC27, GABRE, PPP1R3C, NHLRC1, PDE7B, SRGAP3, VGF, PNPLA6, CCL2, ARHGEF9, NTN1, HNRNPF, GALP, SYT3, CCNI, MECP2, LIF, CLCN3, TTL, ITGA8, FGFR1,
TPSG1, RTN3, PRKAR2B, SPART, PTGS2, AIFM1, CLTB, PSAP, PENK, BMP2, CHGA, NCAM1, TNF, ITSN1, THY1, PDE8A, VCL, ITPKB, TEN1, IL6, GABRG2, OPA1, ENDOG, SCN10A, TRPC3,
EFNA1, RDX, GAN, CCR2, H2AZ2, TNC, NEDD4, GAD1, NGB, SETX, MAPRE1, IGHMBP2, HBP1, PRX, CDC42, GABRA1, CDK5R1, APPL1, RAB40AL, CD177, KNG1, CUL2, TP53, SCG3, BCHE,
SMARCE1, ACRBP, INSM1, TXNIP, NFAT5, HCFC1, RAB43, SLC2A1, ENTPD8, NLGN3, RBM3, DDX6, GRB2
